Organism: Homo sapiens
Source: Enrichr library PFOCR Pathways 2023
Set type: genes read from a pathway figure of a published paper
Resource: https://pfocr.wikipathways.org/

Genes (15):
TYMS IL2 C5 ADORA2A TCN1 SLC19A1 FPGS MTHFR DHFR SHMT1 UGT1A MTHFD1 GGH ATIC EEF1A1

Gene set: PMC4803136 F1
Study: PMC4803136
